ZBTB46 (zinc finger and BTB domain containing 46)
Homo sapiens, ChEA3 tissue library, other lower GI

Content: genes co-expressed with the factor in samples of this tissue

Co-expressed genes (300):
HOXA10, SIX5, PCBP4, ECM1, HOXA6, ASMTL, RAB3A, P3H3, RAB3IL1, AGAP2, ISLR, RADIL, RAMP1, GPR162, DPYSL4, RP11-89K11.1, GYPC, AL589743.1, TMEM256-PLSCR3, EFS, PTH1R, P4HA2, FOXL2, EVA1B, NFATC4,
RNF26, NUMBL, TCF7L2, LY6E, GSTM5, PRRT2, EFEMP2, TBX2, CTSF, C1QTNF4, TSPAN9, CD248, NRG2, LINC02572, RAB34, TAFA5, PLAC9, ANKRD13B, CLEC11A, SYNGR1, ORAI3, DUS2, AC027612.6, EBF4, RARG,
HAAO, TUBA3D, IGFBP2, NXN, DEXI, BMP1, DTX1, ADAM11, TRO, CCDC28B, ATP1B2, PDE4A, AP2A1, LAMC3, CPZ, STRA6, F10, DLG4, ENHO, COL23A1, PIANP, CMTM3, IFFO1, HAUS5, SLC24A3,
PEMT, STMN3, NR2F1, SLC2A8, PPP1R14A, OSR2, COQ10A, BCAN, TRIM17, HOXA11, RCC1, WNT4, ARMC5, SMO, LDB2, HHIPL1, RPS8, SERPINH1, EMILIN3, KLHL22, RTL5, TMEM198B, SMARCD3, CFAP410, MAD2L2,
HAND2, PDLIM4, OLFML3, DLGAP4, BRF2, ADISSP, RTN4R, CACNA1G, KIAA1614, SPON2, TWIST2, HPSE2, RP11-195F19.5, C19orf48P, BOK, LDOC1, SARDH, NT5DC2, NLGN3, PHYHIP, HOXD11, VIPR2, THY1, PTMS, MAGED4B,
EMP3, OSBPL5, FOXRED2, ASPHD1, WDR86, FAM53B, FAH, PCOLCE, MFGE8, NOP56, PCED1A, SMIM10L2B, ADRA2C, USP11, OLFM1, SRA1, FZD2, SOX15, GAMT, RIPOR1, PELI3, GPX7, ACBD6, PLOD1, FXYD1,
BET1L, PRAF2, PCDHGC3, NRM, NKX6-2, SHISA6, POMT1, EPHB6, GPC1, PRMT2IP, FAHD2B, IQSEC3, FSCN1, MRPS6, MNT, RARRES2, NAT14, POLR1E, TRIOBP, NDN, RP11-822E23.6, LARP6, EEF2KMT, CCR10, RBP1,
VSTM4, SERPINF1, FGD1, HIC1, MARVELD1, AARSD1, IP6K2, SAMD11, SHFL, AK1, DBN1, SLC27A1, FKBP7, CACNB3, RBM4B, RP11-108M9.5, LINGO1, TGFB1I1, MAMSTR, ARHGEF25, COX7A1, KLK3, GP1BB, TMEM158, RPS4XP16,
GAL3ST4, RRP7BP, TOP1MT, GLI1, IFI27L2, MDK, SNHG32, SPNS1, PPP5C, HOXA3, NOB1, RAB24, LRPAP1, TUBG2, TP53, TMEM119, ZNF385A, PRPF31, NINJ2, IMPDH1, TCEA2, FHL3, PHLDB1, AHDC1, RTL8C,
WHR1, ERICH6, ZNF629, NLGN2, OLFM2, CDK4, FKBP11, PAGE4, PTK7, EFNB3, TEN1, AC012314.1, AC012314.2, AC012314.3, AC012314.4, AC012314.5, AC012314.6, SLC45A1, TMEM204, ST6GALNAC6, A1BG, PLPP1, EEFSEC, SCARA3, PMEPA1,
ZBTB45, ADAMTS7, ZDHHC4, RP11-231P20.6, FBLN7, CRABP2, KIF26A, EGFLAM, ITFG2, NPW, LMO4, ZNF580, GNB3, BTBD19, FOXS1, BRD3OS, MIPEPP3, SHF, NAB2, SALL2, ZCCHC24, MYG1, GPSM1, DAGLA, CARD9,
ZC3HC1, MXD4, HEYL, CDIP1, COPZ2, SHISAL2A, SLC26A10P, TPTE2P1, DLK2, ZNF703, CLIP3, ESPNL, GPX8, ARL6IP4, ADAMTS10, TSPAN4, TMEM59L, METAP1D, NUBP2, CORO2B, POLR1H, ZNF362, PALM, ZNF574, B3GAT3
